establishment or maintenance of polarity of embryonic epithelium
Danio rerio, Gene Ontology annotations

Any cellular process that results in the specification, formation or maintenance of anisotropic intracellular organization of epithelial cells in an embryo.

Identifier: GO:0016332
Parent terms: is a establishment or maintenance of cell polarity; part of morphogenesis of embryonic epithelium
Aspect: biological process
Evidence codes: IBA biological aspect of ancestor; IMP mutant phenotype

Genes annotated directly (2):
- pals1a (protein associated with LIN7 1, MAGUK p55 family member a): acts upstream of or within, IMP PMID:16319113 | involved in, IBA
- prkci (protein kinase C, iota): acts upstream of or within, IMP PMID:16319113
